MDK and PTN in ALK signaling
Rattus norvegicus, Reactome, Enrichment Map gene sets

Identifier: 10185073
Note: members projected from human orthologs

Genes (4):
Ptn, Ptprz1, Mdk, Alk
